Phenotype: Increased CSF N-acetylaspartic acid concentration
Species: Homo sapiens
Database: Human Phenotype Ontology gene annotations
Description: An abnormally increased concentration of N-acetylaspartic acid in the cerebrospinal fluid (CSF).
Identifier: HP:0032274
Synonyms: Increased N-acetyl aspartate levels in CSF; Increased N-acetyl aspartic acid levels in CSF; Increased N-acetyl-L-aspartic acid levels in CSF; Increased N-acetylaspartate levels in CSF; Increased NAA levels in CSF
Parent terms: is a Abnormal CSF metabolite concentration

Genes with this phenotype in their diseases (1):
- ASPA (aspartoacylase): Canavan disease (OMIM:271900)
